microRNA: hsa-miR-526b-5p
Species: Homo sapiens
Database: ENCORI (starBase), predicted sites supported by Argonaute CLIP-seq

Targets (1019):
AAK1, AASDHPPT, ABAT, ABHD10, ABHD14B, ABHD2, ABI1, ABL1, ABLIM1, AC005154.5, AC007192.1, AC010132.3, AC022384.1, AC027644.4, AC036214.3, AC093884.1, AC244197.3, ACADM, ACADVL, ACBD5, ACLY, ACSL3, ACTMAP, ACTR1A, ACVR2B,
ADAM10, ADGRL4, ADI1, ADM, ADPGK, ADSS2, AGO1, AGTPBP1, AHNAK2, AKAP1, AKAP8, AKIRIN1, AKR1B1, AL096711.2, AL160269.1, AL355312.5, ALB, ALDH3A2, ALDH9A1, ALPK3, AMMECR1L, ANGEL2, ANP32E, ANXA7, AP001931.2,
AP1G1, AP1S3, AP2B1, AP3D1, APAF1, APC, APCDD1, API5, APOLD1, APPL1, AQP4, ARHGAP1, ARHGAP12, ARHGAP18, ARHGAP35, ARHGEF12, ARL10, ARL4C, ARL4D, ARL5B, ARL6IP5, ARL8B, ARPP19, ARRDC3, ARRDC4,
ASAP1, ASAP2, ASB1, ATF3, ATP10D, ATP13A3, ATP1A1, ATP2B1, ATP2B4, ATP6V1A, ATP6V1B2, ATP6V1G1, ATP8A1, ATPAF1, ATRAID, ATRN, ATRNL1, ATXN1, ATXN1L, ATXN7, B4GALT1, B4GALT6, BACH1, BAZ1B, BCAR1,
BCAT1, BCL10, BHMT2, BICRAL, BLOC1S5-TXNDC5, BLOC1S6, BMP2, BMPR2, BPNT2, BRCA1, BRWD3, BTBD3, BTBD6, C14orf119, C19orf47, C1orf21, C1QTNF1, C5orf22, C5orf24, C7orf25, CACNA1E, CALCOCO2, CALCRL, CALD1, CALM3,
CALU, CAMK2D, CAMK2G, CANT1, CANX, CAP1, CAPRIN2, CAPZA1, CAPZA2, CARD8, CASD1, CAV1, CAVIN1, CBLB, CBX2, CBX5, CCDC47, CCDC6, CCDC80, CCDC91, CCL22, CCN2, CCND1, CCND2, CCT3,
CCT8, CD46, CD59, CD99L2, CDC25B, CDC27, CDC40, CDC42, CDC42SE2, CDC73, CDH11, CDH5, CDIN1, CDK11A, CDK19, CDK5RAP2, CDK6, CENPN, CENPO, CEP95, CERS6, CGGBP1, CHAMP1, CHCHD3, CHD9,
CHMP3, CHORDC1, CHST3, CHSY1, CLCN4, CLDN11, CLDN12, CLIC4, CLIP1, CLIP3, CLN6, CLSTN1, CMTM6, CNBP, CNOT11, CNOT7, CNP, CNTNAP1, CNTNAP2, COA6, COBL, COL18A1, COL4A5, COL6A1, COPB1,
COPRS, COPS7B, COX15, COX19, CPEB2, CPSF2, CR2, CREB1, CREB3L2, CREBBP, CREBZF, CRK, CRYBG1, CS, CSNK1A1, CSNK1G3, CSTF1, CTDSP2, CTNNB1, CTNND1, CUX1, CYBRD1, CYLD, DCBLD2, DCN,
DCP2, DCTN4, DDHD1, DDI2, DDX21, DDX3X, DDX3Y, DDX47, DDX55, DENND10, DERL1, DESI2, DICER1, DIP2B, DIP2C, DLST, DMTN, DNAJB11, DNAJC13, DNAJC21, DNAJC6, DNM1L, DPY19L4, DSEL, DST,
DSTYK, DTX3L, DUSP1, DUSP5, DYNC1LI2, DYRK1A, E2F3, E2F7, EBPL, ECT2, EDC3, EEA1, EEF1A2, EEIG2, EFCAB14, EGLN3, EHD3, EID1, EID2, EIF3J, EIF4A1, EIF4EBP2, ELMOD1, ELOVL1, ELOVL5,
ENAH, ENPP4, ENPP6, ENSA, EP400, ERBIN, EREG, ERG28, ERH, ERLIN1, ERLIN2, ERMP1, ERO1B, ETS1, EVI5, EZH2, FADS1, FAM180A, FAM193B, FAM219A, FAM47E-STBD1, FANCI, FAR1, FASN, FBN2,
FBXL20, FBXL5, FBXO21, FBXO38, FBXW11, FGF2, FHL1, FIGNL1, FKTN, FMC1-LUC7L2, FMNL3, FNBP1L, FNIP1, FNIP2, FOXA1, FRK, FRMD6, FRS2, FRYL, FSTL1, FUT4, FUT9, FXR1, FZD4, FZD5,
FZD6, GABRG2, GALNT4, GALNT6, GAPVD1, GAS1, GATA6, GCLM, GDI2, GGCT, GHITM, GIT1, GJA1, GLO1, GLRA3, GLUL, GNA13, GNAI3, GNB1, GNL3L, GNS, GOLGB1, GON4L, GPD2, GPHN,
GPRC5B, GPX8, GRAMD2B, GRB14, GRHL2, GTF2E2, GTF3C2, GXYLT1, HAT1, HDGF, HDIP1, HECA, HECTD1, HEG1, HELZ, HHIP, HINT1, HIP1, HIPK1, HIPK2, HLA-C, HMG20A, HMGA2, HMGCR, HNRNPA2B1,
HNRNPUL1, HOMEZ, HP1BP3, HRC, HS6ST2, HSDL1, HSPB6, HSPH1, HTATIP2, HYCC1, ICE1, IDH1, IDI1, IDS, IER2, IFI30, IFRD2, IGF1R, IGF2BP3, IGFBP3, IGFBP7, IGSF3, IKBIP, IL6ST, INIP,
IPO5, IPO7, IQGAP1, IRF4, IRS1, IRS2, ITGAV, ITM2B, ITPRIPL2, IVNS1ABP, JAG1, JAK1, JAZF1, JPT2, KBTBD2, KCNH8, KCNJ2, KCTD12, KCTD20, KDM3A, KDM5A, KDR, KIAA0232, KIAA0408, KIF14,
KIF26B, KIF3B, KIF5C, KLF3, KLHDC10, KLHL14, KMT2D, KPNA4, KPNA6, KRAS, KRIT1, KRT10, KTN1, L3MBTL3, LARP1B, LARP4B, LATS1, LGALS3BP, LGALSL, LIFR, LIMCH1, LIMD1, LIN7C, LNPK, LONRF2,
LOXL2, LPAR1, LPL, LPP, LRIF1, LRP11, LRRC58, LRRC8C, LSG1, LUC7L2, LUC7L3, LUZP1, LYPLA1, MACF1, MAGI2, MAP1B, MAP1LC3B, MAP2K4, MAP3K3, MAP3K7, MAP9, MAPK1, MAPK10, MAPK6, MAPKAPK2,
MAPRE1, MARVELD1, MATCAP2, MATR3, MBNL3, MEAF6, MED28, MED6, MEF2A, METAP1, MEX3A, MFAP3, MFGE8, MGA, MGAT4A, MIER1, MIER3, MKLN1, MKRN3, MLEC, MLLT1, MLXIPL, MMP1, MMP16, MON2,
MOSMO, MRFAP1L1, MRPL19, MRPS27, MRPS28, MRS2, MS4A1, MSMO1, MSN, MTAP, MTHFD2, MTMR9, MTPN, MTR, MTREX, MTRFR, MTUS1, MYADM, MYB, MYCT1, MYD88, MYH10, MYLIP, MYLK, MYOF,
NAB1, NAMPT, NAP1L2, NAPB, NAXD, NCAM1, NCAM2, NCOA3, NCOA4, NCOR2, NCS1, NDFIP2, NDST1, NDUFA5, NDUFB11, NDUFS1, NECTIN1, NECTIN3, NELFCD, NEMP1, NETO2, NF1, NF2, NFAT5, NFE2L3,
NFIB, NHLRC3, NIN, NKAPD1, NNT, NOL11, NPIPB3, NPIPB5, NPTX1, NRBF2, NRCAM, NSD1, NSD3, NSUN2, NTRK2, NTSR1, NUAK2, NUB1, NUDT16, NUFIP2, NUP50, NUP58, NUP62, OCIAD1, ODC1,
OGA, OGT, OLFM3, OPA1, OXSR1, P3H4, PAIP2B, PALLD, PALM2AKAP2, PANK2, PAPOLA, PAPSS2, PAQR5, PARS2, PATL1, PDAP1, PDE4B, PDE4D, PDGFB, PDIA6, PDPR, PEAK1, PECAM1, PEDS1-UBE2V1, PEG10,
PGK1, PHACTR4, PHC3, PICALM, PIK3R2, PKD2, PKM, PKP4, PLEKHA3, PLEKHA6, PLEKHB2, PLEKHG6, PLOD2, PMF1, PNN, PNRC1, POC1B-GALNT4, PODXL, POFUT1, POLR1F, POLR1G, POLR2M, POLR3E, PPA2, PPIH,
PPM1L, PPP1R9A, PPP2CA, PPP2R1B, PPP3R1, PPP4R1, PRDM4, PRELID3B, PRKAR2B, PRKDC, PRUNE1, PSME3, PTAR1, PTBP3, PTGFRN, PTGR3, PTPRB, PTPRF, PTPRG, PTPRO, PTTG1IP, PURA, PURB, PYCR2, PYGO2,
PYM1, QNG1, QSER1, RAB11FIP2, RAB11FIP5, RAB1A, RAB22A, RAB23, RAB31, RAB3B, RAB3C, RAB3IP, RABGEF1, RAD23B, RALY, RAP2A, RAP2C, RAPGEF5, RARA, RASA2, RASD1, RBL2, RBM12B, RBM39, RBM8A,
RBMS1, RC3H1, RCBTB1, RCN1, RCOR1, RDH10, RDH11, RDX, REEP5, RELN, REV3L, RFK, RFLNB, RFX6, RGS5, RHOJ, RHOU, RICTOR, RIF1, RIMKLB, RIN2, RLIM, RNF103-CHMP3, RNF11, RNF122,
RNF145, RNF157, RNF213, RNF217, RNF38, RNF4, ROBO1, RPA2, RPL37, RPN2, RPRD1A, RPS6KA3, RPS6KB1, RPS6KC1, RREB1, RRP15, RRP1B, RYBP, RYK, RYR2, S1PR2, SAE1, SASS6, SC5D, SCAF11,
SCD, SCG5, SCML1, SCRN1, SCRN3, SDCBP, SEC16A, SEC23IP, SEC31A, SEH1L, SELENOF, SELENOI, SENP3-EIF4A1, SEPTIN8, SERBP1, SERINC1, SERINC3, SERPINE1, SERPINH1, SETD1B, SGTA, SH2B3, SH2D3C, SH3BGRL2, SH3BP2,
SH3RF3, SHCBP1, SIKE1, SIRT1, SKAP2, SLC12A6, SLC19A2, SLC20A2, SLC25A39, SLC25A44, SLC29A3, SLC2A1, SLC30A7, SLC35A3, SLC35B2, SLC35D2, SLC35F5, SLC38A11, SLC39A14, SLC43A3, SLC44A1, SLC5A3, SLC6A15, SLCO4C1, SLITRK4,
SLPI, SMAD1, SMAD2, SMAD3, SMAP2, SMC4, SMCHD1, SMG7, SMU1, SMURF2, SNRK, SNW1, SNX1, SNX10, SOCS4, SORT1, SOWAHA, SOWAHC, SOX4, SPARC, SPATA13, SPATS2L, SPIN4, SPRTN, SPTBN1,
SPTLC2, SREK1IP1, SRP72, SRP9, SRPK1, SRPRA, SRRM1, SRRM4, SRSF2, SRSF3, SSH3, ST13, ST3GAL6, STARD4, STBD1, STEAP3, STK17A, STK17B, STK26, STMN1, STRN3, STX3, STYX, SUDS3, SUV39H2,
SYBU, SYNJ1, SYNRG, SYT11, SZRD1, TAB2, TACC1, TANC2, TARDBP, TATDN2, TBC1D14, TBC1D32, TBL1X, TBL1XR1, TCF4, TEAD1, TEC, TECPR1, TENM1, TENT4A, TENT4B, TENT5A, TET1, TET3, TFDP2,
TFPI, TGFBR1, TGFBR2, THAP10, THAP5, THBS1, THRAP3, TIA1, TIMM8A, TIMP2, TINAGL1, TINF2, TLK1, TLL1, TM4SF18, TM9SF4, TMA16, TMCC1, TMED10, TMED5, TMEM106B, TMEM109, TMEM138, TMEM178B, TMEM192,
TMEM223, TMEM263, TMEM33, TMEM43, TMEM47, TMEM50B, TMEM60, TMEM64, TMF1, TMOD2, TMOD3, TMPPE, TMTC2, TMX1, TMX3, TNFRSF1A, TNFRSF21, TNPO2, TNRC6A, TNRC6B, TOGARAM1, TOMM70, TOP1, TP53I11, TP53INP1,
TPM4, TRAF6, TRAPPC13, TRIM11, TRIM13, TRIM25, TRIM33, TRIM37, TRIO, TRIP13, TRIP6, TRPS1, TSPYL1, TSR1, TUB, TULP4, TVP23B, TWSG1, TXLNA, TXNDC5, TXNIP, TYW5, UAP1L1, UBA52, UBAP2L,
UBE2D2, UBE2Q1, UBE2R2, UBE2V1, UBE2V2, UBE2Z, UBL3, UBP1, UBR3, UBR5, UBTF, UBXN2A, UBXN2B, UBXN4, UHMK1, UNC119B, UNKL, UQCRB, URGCP, URI1, USP22, USP24, USP32, USP38, USP7,
USP9X, VANGL1, VAPA, VASH2, VAV3, VCF1, VEZT, VGLL3, VIL1, VKORC1L1, VOPP1, VPS13C, VPS37B, VPS4B, VTA1, WAC, WDR1, WDR11, WDR26, WDR43, WDR77, WDR82, WNK1, WSB2, WWC2,
XIAP, XPO4, XRCC5, XRN1, YAP1, YARS2, YIPF4, YWHAH, YWHAQ, YWHAZ, ZBTB16, ZBTB20, ZBTB21, ZBTB4, ZBTB6, ZC3H13, ZCCHC24, ZCRB1, ZFP36L1, ZFP91, ZHX1, ZIC1, ZKSCAN1, ZNF12, ZNF148,
ZNF195, ZNF227, ZNF264, ZNF267, ZNF275, ZNF292, ZNF317, ZNF398, ZNF417, ZNF451, ZNF516, ZNF518A, ZNF605, ZNF641, ZNF704, ZNF714, ZNF724, ZNF827, ZNF91
